regulation of centrosome duplication (GO:0010824)
Caenorhabditis elegans, WormEnrichr library GO Biological Process GeneRIF Predicted zscore

Set type: genes predicted for the term from their co-expression with genes already linked to it

Genes (200):
ani-1, apr-1, apx-1, athp-1, bltp-2, C01F1.6, C27D9.1, C32D5.10, C50B6.3, C50E3.5, C50F2.2, capg-1, cbd-1, ccr-4, cdc-25.1, cdc-48.1, cdk-2, cdt-2, ced-3, ced-9, cey-2, cgh-1, chin-1, chs-1, citk-2,
clk-2, cnk-1, cpb-3, cpg-1, crml-1, cye-1, cyk-4, D1044.6, dna-2, dnsn-1, dog-1, dsh-2, ect-2, efa-6, efl-1, egg-1, egg-2, egg-3, emb-5, ergo-1, F13B12.6, F26G1.1, F31F6.2, F31F6.3, F33E11.3,
F41H10.3, F46B6.5, F54E12.2, F56C9.10, gex-3, gfat-2, gla-3, gld-1, gld-3, gld-4, glh-2, glp-1, gls-1, gon-14, gon-4, gsox-1, hcp-1, hcp-4, hda-1, him-1, hira-1, hmp-2, hrde-1, hsr-9, icp-1,
ifet-1, inpp-4B, isw-1, K11H3.4, K11H3.8, K12D12.5, kin-4, klp-19, lag-1, larp-5, lat-1, lem-4, let-711, lex-1, lin-36, lin-54, lotr-1, maco-1, marc-3, mask-1, mat-1, mcd-1, mcm-2, mcm-7, mel-28,
memi-1, mes-4, mex-1, mex-5, mip-2, mre-11, msh-6, mtm-3, nefr-1, nemp-1, nmy-2, nop-1, nos-3, npp-10, npp-14, npp-7, npp-8, npp-9, ntl-2.2, orc-1, orc-4, panl-3, par-3, parp-1, pig-1,
pis-1, plk-1, plk-3, pold-1, pole-1, ppm-1.D, pqn-59, puf-10, puf-11, puf-3, puf-5, pup-2, R10E4.11, rbm-12, rbm-26, rcor-1, rga-3, rha-1, rme-2, rnp-8, rsa-2, samp-1, scc-1, scc-3, sel-5,
set-21, sgo-1, sin-3, smc-4, smc-6, snpc-4, spd-2, sqv-5, srgp-1, sumv-1, sun-1, sup-17, sur-2, swsn-7, szy-20, T07C4.3, T19B4.5, tam-1, tbc-20, tbcd-1, tim-1, tlk-1, top-2, tpxl-1, tres-1,
ulp-2, unc-59, unc-71, usip-1, usp-48, vbh-1, W04A8.6, wago-1, wdr-5.3, wee-1.3, wrm-1, xpf-1, xpo-1, Y48G1C.8, Y53F4B.9, Y56A3A.16, Y57A10A.31, Y59A8B.21, Y65A5A.2, Y77E11A.7, zen-4, zif-1, ztf-20, zyg-12, zyg-9
